PCGF5
Homo sapiens, miEAA, miRTarBase mature

microRNAs (44):
hsa-miR-154-5p, hsa-miR-17-5p, hsa-miR-192-5p, hsa-miR-215-5p, hsa-miR-30a-5p, hsa-miR-30b-5p, hsa-miR-30c-5p, hsa-miR-30d-5p, hsa-miR-30e-5p, hsa-miR-373-3p, hsa-miR-375-3p, hsa-miR-4659a-5p, hsa-miR-4659b-5p, hsa-miR-4776-3p, hsa-miR-548a-5p, hsa-miR-548ab, hsa-miR-548ad-5p, hsa-miR-548ae-5p, hsa-miR-548ak, hsa-miR-548am-5p, hsa-miR-548ap-5p, hsa-miR-548aq-5p, hsa-miR-548ar-5p, hsa-miR-548as-5p, hsa-miR-548at-5p,
hsa-miR-548au-5p, hsa-miR-548av-5p, hsa-miR-548ay-5p, hsa-miR-548b-5p, hsa-miR-548bb-5p, hsa-miR-548c-5p, hsa-miR-548d-5p, hsa-miR-548h-5p, hsa-miR-548i, hsa-miR-548j-5p, hsa-miR-548k, hsa-miR-548l, hsa-miR-548o-5p, hsa-miR-548w, hsa-miR-548y, hsa-miR-559, hsa-miR-5590-5p, hsa-miR-8054, hsa-miR-92a-3p
